Organism: Candidozyma auris
Source: Gene Ontology annotations
Aspect: biological process
Evidence codes: IEA electronic annotation

Genes annotated directly (1):
- CJI97_000669: acts upstream of or within, IEA

GO term: thiamine diphosphate biosynthetic process
The chemical reactions and pathways resulting in the formation of thiamine diphosphate, a derivative of thiamine (vitamin B1) which acts as a coenzyme in a range of processes including the Krebs cycle.
Identifier: GO:0009229
Synonyms: thiamin diphosphate biosynthetic process; thiamin pyrophosphate biosynthesis; thiamin pyrophosphate biosynthetic process; thiamine diphosphate anabolism; thiamine diphosphate biosynthesis; thiamine diphosphate formation
Parent terms: is a thiamine diphosphate metabolic process; is a thiamine-containing compound biosynthetic process; is a organophosphate biosynthetic process
